TFCP2 (Homo sapiens): relations recorded in curated interaction databases

TFCP2 interacts with ABCD3 (BioGRID) [PMID 31501420]; ACAA1 (IntAct/BioGRID) [PMID 32296183]; ACTA1 (BioGRID) [PMID 31501420]; ACTA2 (BioGRID) [PMID 31501420]; ACTB (BioGRID) [PMID 31501420]; ACTBL2 (BioGRID) [PMID 31501420]; ACTC1 (BioGRID) [PMID 31501420]; ACTN1 (BioGRID) [PMID 31501420]; ADPRH (IntAct/BioGRID) [PMID 25416956]; AGPAT1 (BioGRID) [PMID 31501420]; AHCY (BioGRID) [PMID 31501420]; AIFM1 (BioGRID) [PMID 31501420]; AIM2 (IntAct/BioGRID) [PMID 25665578]; AKR7A2 (BioGRID) [PMID 33961781]; ALB (BioGRID) [PMID 31501420]; ALDOA (BioGRID) [PMID 31501420]; AMOT (BioGRID) [PMID 31501420]; AMOTL1 (BioGRID) [PMID 31501420]; ANKRD29 (IntAct/BioGRID) [PMID 26186194, 28514442, 33961781]; ANXA5 (BioGRID) [PMID 31501420]; APBB1 (BioGRID/HPRD) [PMID 9685356]; ARHGAP22 (IntAct/BioGRID) [PMID 28514442]; ARID3B (BioGRID) [PMID 31501420]; ASAP3 (IntAct/BioGRID) [PMID 25416956]; ATAD3A (BioGRID) [PMID 31501420].
TFCP2 interacts with ATAD3B (BioGRID) [PMID 31501420]; ATP5F1A (BioGRID) [PMID 31501420]; ATP5F1B (BioGRID) [PMID 31501420]; AURKA (BioGRID) [PMID 32989298]; B2M (IntAct) [PMID 20064372, 28169297]; BAG6 (IntAct/BioGRID) [PMID 25416956]; BCAR1 (IntAct) [PMID 28007913]; BICD2 (BioGRID) [PMID 28718761]; BMI1 (IntAct) [PMID 34316702]; BRD4 (BioGRID) [PMID 33961781]; BTF3 (BioGRID) [PMID 33644029]; C19orf73 (IntAct/BioGRID) [PMID 25416956]; CA1 (IntAct/BioGRID) [PMID 25416956, 25910212]; CALM1 (BioGRID) [PMID 31501420]; CALM2 (IntAct/BioGRID) [PMID 20195357, 31501420]; CALM3 (BioGRID) [PMID 31501420]; CAMK2D (IntAct) [PMID 29426014]; CAPN3 (IntAct/BioGRID) [PMID 26871637]; CAPZA1 (BioGRID) [PMID 31501420]; CASP8 (IntAct/BioGRID/HPRD) [PMID 16169070]; CBX8 (IntAct/BioGRID) [PMID 25416956, 32296183]; CCT2 (BioGRID) [PMID 31501420]; CCT3 (BioGRID) [PMID 31501420]; CCT4 (BioGRID) [PMID 31501420]; CCT6A (BioGRID) [PMID 31501420].
TFCP2 interacts with CCT8 (BioGRID) [PMID 31501420]; CDC73 (IntAct/BioGRID) [PMID 25416956, 25910212]; CDK8 (IntAct/BioGRID) [PMID 32707033]; CFL1 (BioGRID) [PMID 31501420]; CFTR (IntAct) [PMID 36012204]; CIC (BioGRID) [PMID 29844126]; CKB (BioGRID) [PMID 31501420]; CLTC (BioGRID) [PMID 31501420]; CLTCL1 (BioGRID) [PMID 31501420]; CNP (BioGRID) [PMID 33961781]; COIL (IntAct/BioGRID/HPRD) [PMID 16713569]; CORO1C (BioGRID) [PMID 31501420, 35831314]; CPNE2 (BioGRID) [PMID 31501420]; CPNE3 (BioGRID) [PMID 31501420]; CTNNA1 (BioGRID) [PMID 31501420]; DDX17 (BioGRID) [PMID 31501420]; DDX21 (BioGRID) [PMID 31501420]; DDX3X (BioGRID) [PMID 31501420]; DDX5 (IntAct/BioGRID) [PMID 20195357, 31501420]; DHFR2 (BioGRID) [PMID 34079125]; DHX9 (BioGRID) [PMID 31501420]; DLD (BioGRID) [PMID 31501420]; DNAJC27 (IntAct/BioGRID) [PMID 25416956, 32296183, 33957083]; DNAJC5B (IntAct/BioGRID) [PMID 25416956]; DOT1L (BioGRID) [PMID 35850772].
TFCP2 interacts with DPH1 (IntAct/BioGRID) [PMID 25416956]; DPM1 (BioGRID) [PMID 31501420]; DPYSL4 (BioGRID) [PMID 33961781]; DSG2 (BioGRID) [PMID 31501420]; DSP (BioGRID) [PMID 31501420]; DYNC1H1 (BioGRID) [PMID 31501420]; E2F8 (IntAct/BioGRID) [PMID 25416956]; EAF1 (IntAct/BioGRID) [PMID 25416956]; EEF1A1 (BioGRID) [PMID 31501420]; EEF1A2 (BioGRID) [PMID 31501420]; EEF1B2 (BioGRID) [PMID 31501420]; EEF1G (BioGRID) [PMID 31501420]; EEF2 (BioGRID) [PMID 31501420]; EIF3A (IntAct/BioGRID) [PMID 20195357, 31501420]; EIF4A1 (BioGRID) [PMID 31501420]; EIF5B (IntAct/BioGRID) [PMID 25416956]; EMC1 (IntAct) [PMID 20195357]; ENO1 (BioGRID) [PMID 31501420]; ENO2 (BioGRID) [PMID 31501420]; ENO3 (BioGRID) [PMID 31501420]; EPB41L2 (BioGRID) [PMID 31501420]; EPHA10 (IntAct/BioGRID) [PMID 25416956]; ESR2 (IntAct) [PMID 25910212]; FAM120C (IntAct/BioGRID) [PMID 21516116]; FAM43A (BioGRID) [PMID 33961781].
TFCP2 interacts with FANCL (IntAct/BioGRID) [PMID 25416956]; FARS2 (IntAct/BioGRID) [PMID 25416956]; FASN (BioGRID) [PMID 31501420]; FBXL18 (IntAct/BioGRID) [PMID 25416956]; FLNB (BioGRID) [PMID 31501420]; FLOT1 (BioGRID) [PMID 31501420]; FLOT2 (BioGRID) [PMID 31501420]; FMO2 (BioGRID) [PMID 22242598]; FOXA1 (BioGRID) [PMID 29091762]; FOXC1 (IntAct/BioGRID) [PMID 25609649, 29091762]; FOXC2 (IntAct/BioGRID) [PMID 25609649]; FOXE1 (IntAct/BioGRID) [PMID 25609649]; FOXN1 (IntAct/BioGRID) [PMID 25609649]; FOXP1 (IntAct/BioGRID) [PMID 25609649]; FOXP3 (IntAct/BioGRID) [PMID 25609649]; FOXQ1 (IntAct/BioGRID) [PMID 25609649]; FXR2 (IntAct/BioGRID) [PMID 21653829]; GABARAP (IntAct) [PMID 20562859]; GAPDH (BioGRID) [PMID 31501420]; GFAP (BioGRID) [PMID 31501420]; GJA1 (IntAct) [PMID 20195357]; GLB1 (BioGRID) [PMID 31501420]; GLO1 (BioGRID) [PMID 31501420]; GNA11 (BioGRID) [PMID 31501420]; GNA12 (BioGRID) [PMID 31501420].
TFCP2 interacts with GNA13 (BioGRID) [PMID 31501420]; GNA14 (BioGRID) [PMID 31501420]; GNAI1 (BioGRID) [PMID 31501420]; GNAI2 (BioGRID) [PMID 31501420]; GNAI3 (BioGRID) [PMID 31501420]; GNAO1 (BioGRID) [PMID 31501420]; GNAS (BioGRID) [PMID 31501420]; GNAZ (BioGRID) [PMID 31501420]; GNB1 (BioGRID) [PMID 31501420]; GNB2 (BioGRID) [PMID 31501420]; GNB4 (BioGRID) [PMID 31501420]; GNG12 (BioGRID) [PMID 31501420]; GPANK1 (IntAct/BioGRID) [PMID 25416956]; GPC4 (BioGRID) [PMID 31501420]; GPI (BioGRID) [PMID 31501420]; GRHL1 (IntAct) [PMID 35013237]; GSN (BioGRID) [PMID 31501420]; GTF2I (BioGRID) [PMID 31501420]; H2AC1 (BioGRID) [PMID 31501420]; H2AC4 (BioGRID) [PMID 31501420]; H2AC8 (BioGRID) [PMID 31501420]; H2BC3 (BioGRID) [PMID 31501420]; H4C1 (BioGRID) [PMID 30804502, 31501420]; H4C11 (BioGRID) [PMID 30804502, 31501420]; H4C12 (BioGRID) [PMID 30804502, 31501420].
TFCP2 interacts with H4C13 (BioGRID) [PMID 30804502, 31501420]; H4C14 (BioGRID) [PMID 30804502, 31501420]; H4C15 (BioGRID) [PMID 30804502, 31501420]; H4C16 (BioGRID) [PMID 30804502, 31501420]; H4C2 (BioGRID) [PMID 30804502, 31501420]; H4C3 (BioGRID) [PMID 30804502, 31501420]; H4C4 (BioGRID) [PMID 30804502, 31501420]; H4C5 (BioGRID) [PMID 30804502, 31501420]; H4C6 (BioGRID) [PMID 30804502, 31501420]; H4C8 (BioGRID) [PMID 30804502, 31501420]; H4C9 (BioGRID) [PMID 30804502, 31501420]; HADHA (BioGRID) [PMID 31501420]; HADHB (BioGRID) [PMID 31501420]; HAPLN2 (IntAct/BioGRID) [PMID 32296183]; HAX1 (BioGRID) [PMID 32877691]; HDAC1 (BioGRID) [PMID 11884454]; HDAC2 (BioGRID) [PMID 11884454]; HDLBP (BioGRID) [PMID 36244648]; HECTD1 (IntAct) [PMID 20195357]; HINT3 (BioGRID) [PMID 33961781]; HNRNPA1L2 (BioGRID) [PMID 31501420]; HNRNPC (BioGRID) [PMID 31501420]; HNRNPCL1 (BioGRID) [PMID 31501420]; HNRNPD (BioGRID) [PMID 31501420]; HNRNPK (BioGRID) [PMID 31501420].
TFCP2 interacts with HNRNPM (BioGRID) [PMID 31501420]; HNRNPR (BioGRID) [PMID 31501420]; HNRNPU (BioGRID) [PMID 31501420]; HSP90AA1 (BioGRID) [PMID 31501420]; HSP90AB1 (BioGRID) [PMID 31501420]; HSP90AB3P (BioGRID) [PMID 31501420]; HSP90B1 (BioGRID) [PMID 31501420]; HSPA1A (BioGRID) [PMID 31501420]; HSPA1B (BioGRID) [PMID 31501420]; HSPA1L (BioGRID) [PMID 31501420]; HSPA2 (BioGRID) [PMID 31501420]; HSPA4 (BioGRID) [PMID 31501420]; HSPA5 (BioGRID) [PMID 31501420]; HSPA6 (BioGRID) [PMID 31501420]; HSPA7 (BioGRID) [PMID 31501420]; HSPA8 (BioGRID) [PMID 31501420]; HSPA9 (BioGRID) [PMID 31501420]; HSPD1 (BioGRID) [PMID 31501420]; HSPH1 (BioGRID) [PMID 31501420]; HULC (BioGRID) [PMID 32572027]; HUWE1 (IntAct) [PMID 20195357]; ILF2 (BioGRID) [PMID 31501420]; IMPDH2 (BioGRID) [PMID 31501420]; INA (BioGRID) [PMID 31501420]; IP6K1 (IntAct/BioGRID) [PMID 28514442, 33961781].
TFCP2 interacts with IPO11 (BioGRID) [PMID 29395067]; IPO7 (BioGRID) [PMID 31501420]; IRAK1BP1 (IntAct/BioGRID) [PMID 25416956]; IRS4 (BioGRID) [PMID 31501420]; JUN (IntAct) [PMID 25609649]; JUP (BioGRID) [PMID 31501420]; KHSRP (BioGRID) [PMID 31501420]; KIF1B (IntAct) [PMID 20195357]; KRT14 (BioGRID) [PMID 31501420]; KRT15 (BioGRID) [PMID 31501420]; KRT16 (BioGRID) [PMID 31501420]; KRT19 (BioGRID) [PMID 31501420]; KRT25 (BioGRID) [PMID 31501420]; KRT6A (BioGRID) [PMID 31501420]; KRT6B (BioGRID) [PMID 31501420]; KRT75 (BioGRID) [PMID 31501420]; KRT76 (BioGRID) [PMID 31501420]; KRT79 (BioGRID) [PMID 31501420]; LAMP2 (BioGRID) [PMID 31501420]; LAMTOR1 (BioGRID) [PMID 31501420, 34079125]; LAMTOR3 (BioGRID) [PMID 31501420]; LAMTOR5 (BioGRID) [PMID 33961781]; LDB3 (BioGRID) [PMID 26871637]; LDHA (BioGRID) [PMID 31501420]; LDHB (BioGRID) [PMID 31501420].
TFCP2 interacts with LGALS9 (BioGRID) [PMID 31995728]; LIMCH1 (IntAct) [PMID 20195357]; LMNB1 (BioGRID) [PMID 31501420]; LRRC59 (BioGRID) [PMID 31501420]; LSM1 (BioGRID) [PMID 26871637]; LYN (BioGRID) [PMID 31501420]; MAP1A (IntAct) [PMID 20195357]; MAP1LC3C (IntAct/BioGRID) [PMID 20562859]; MAPK1 (BioGRID) [PMID 15857981]; MAPK14 (BioGRID) [PMID 15857981]; MAPK8 (BioGRID) [PMID 15857981]; MARS1 (BioGRID) [PMID 31501420]; MDH2 (BioGRID) [PMID 31501420]; MEF2C (IntAct) [PMID 20195357]; MEN1 (BioGRID) [PMID 35850772]; MIF (BioGRID) [PMID 31501420]; MOB3C (IntAct/BioGRID) [PMID 25416956]; MORF4L1 (IntAct/BioGRID) [PMID 25416956]; MPRIP (BioGRID) [PMID 31501420]; MRPL11 (IntAct/BioGRID) [PMID 25416956]; MRPL40 (IntAct/BioGRID) [PMID 25416956]; MRPS35 (IntAct) [PMID 20195357]; MSC (BioGRID) [PMID 29091762]; MTHFD2 (IntAct/BioGRID) [PMID 28514442, 33961781]; MVP (BioGRID) [PMID 24722188].
TFCP2 interacts with MYH10 (BioGRID) [PMID 31501420]; MYH11 (BioGRID) [PMID 31501420]; MYH14 (BioGRID) [PMID 31501420]; MYH9 (BioGRID) [PMID 31501420]; MYL12A (BioGRID) [PMID 31501420]; MYL6 (BioGRID) [PMID 31501420]; MYL6B (BioGRID) [PMID 31501420]; MYL9 (BioGRID) [PMID 31501420]; MYO1A (BioGRID) [PMID 31501420]; MYO1B (BioGRID) [PMID 31501420]; MYO1C (BioGRID) [PMID 31501420]; MYO1D (BioGRID) [PMID 31501420]; MYO3B (BioGRID) [PMID 31501420]; MYO6 (BioGRID) [PMID 31501420]; NAA40 (BioGRID) [PMID 33916271]; NABP1 (IntAct/BioGRID) [PMID 25416956]; NAP1L1 (BioGRID) [PMID 31501420]; NCL (BioGRID) [PMID 31501420]; NEDD9 (IntAct/BioGRID) [PMID 21516116]; NF2 (BioGRID) [PMID 26549023]; NFE4 (BioGRID/HPRD) [PMID 11003662, 16263792]; NFYC (IntAct/BioGRID) [PMID 35140242]; NHSL2 (IntAct/BioGRID) [PMID 32296183]; NKX2-1 (BioGRID) [PMID 28192407]; NOM1 (IntAct/BioGRID) [PMID 20195357].
TFCP2 interacts with NPAS1 (BioGRID) [PMID 33961781]; NPEPL1 (IntAct/BioGRID) [PMID 25416956]; NPEPPS (BioGRID) [PMID 31501420]; NR1D1 (BioGRID) [PMID 29091762]; NUPR1 (BioGRID) [PMID 32780723]; OAT (BioGRID) [PMID 31501420]; OSBPL8 (IntAct) [PMID 20195357]; OXCT1 (IntAct) [PMID 20195357]; PABPC1 (BioGRID) [PMID 31501420]; PABPC3 (BioGRID) [PMID 31501420]; PAPSS1 (IntAct/BioGRID) [PMID 28514442]; PARP1 (BioGRID) [PMID 31501420, 35271311]; PAX5 (BioGRID) [PMID 25609649]; PCBP2 (BioGRID) [PMID 31501420]; PCMT1 (BioGRID) [PMID 31501420]; PDHB (BioGRID) [PMID 31501420]; PGAM1 (BioGRID) [PMID 31501420]; PGK1 (BioGRID) [PMID 31501420]; PHB1 (BioGRID) [PMID 31501420]; PHB2 (BioGRID) [PMID 31501420]; PHF1 (IntAct/BioGRID) [PMID 21516116, 25416956]; PHF21B (BioGRID) [PMID 26871637]; PHGDH (BioGRID) [PMID 31501420]; PHKA1 (BioGRID) [PMID 31501420]; PIAS1 (BioGRID) [PMID 36706181].
TFCP2 interacts with PIK3CB (IntAct) [PMID 20195357]; PIMREG (IntAct/BioGRID) [PMID 25416956]; PITPNM1 (IntAct/BioGRID) [PMID 25416956]; PKLR (BioGRID) [PMID 31501420]; PKM (BioGRID) [PMID 31501420]; PLCB1 (IntAct/BioGRID) [PMID 25416956]; PML (BioGRID) [PMID 34795231]; POLL (IntAct/BioGRID) [PMID 25416956]; POLR3GL (IntAct/BioGRID) [PMID 25416956]; POTEE (BioGRID) [PMID 31501420]; POTEF (BioGRID) [PMID 31501420]; POTEI (BioGRID) [PMID 31501420]; POTEJ (BioGRID) [PMID 31501420]; POTEKP (BioGRID) [PMID 31501420]; POU3F2 (BioGRID) [PMID 29091762]; PPIA (BioGRID) [PMID 31501420]; PPIG (IntAct/BioGRID) [PMID 25416956]; PPP1R1B (IntAct/BioGRID) [PMID 25416956]; PPP3R2 (IntAct/BioGRID) [PMID 25416956]; PRDX2 (BioGRID) [PMID 31501420]; PRDX3 (BioGRID) [PMID 31501420]; PRDX6 (BioGRID) [PMID 31501420]; PRKDC (BioGRID) [PMID 31501420]; PRMT6 (IntAct/BioGRID) [PMID 26186194, 28514442, 33961781]; PRNP (BioGRID) [PMID 36543142].
TFCP2 interacts with PRPH (BioGRID) [PMID 31501420]; PSMA4 (BioGRID) [PMID 31501420]; PSMD5 (IntAct/BioGRID) [PMID 25416956]; PSME3 (BioGRID) [PMID 36706181]; PTBP3 (IntAct) [PMID 22575643]; PXN (BIND) [PMID 15163412]; RAB1A (BioGRID) [PMID 31501420]; RAB20 (BioGRID) [PMID 33961781]; RAF1 (BioGRID) [PMID 36244648]; RAI14 (BioGRID) [PMID 31501420]; RAN (BioGRID) [PMID 31501420]; RBBP6 (IntAct) [PMID 20195357]; RBM39 (BioGRID) [PMID 31501420]; RBMS1 (IntAct/BioGRID) [PMID 25416956]; RECQL4 (BioGRID) [PMID 29229926]; RIGI (BioGRID) [PMID 32513696]; RNF166 (BioGRID) [PMID 26186194]; RNF2 (BioGRID/HPRD) [PMID 11865070, 18629613]; RP2 (BioGRID) [PMID 31501420]; RPA1 (BioGRID) [PMID 31501420]; RPL10A (BioGRID) [PMID 31501420]; RPL11 (BioGRID) [PMID 31501420]; RPL12 (BioGRID) [PMID 31501420]; RPL13 (BioGRID) [PMID 31501420]; RPL14 (BioGRID) [PMID 31501420].
TFCP2 interacts with RPL17 (BioGRID) [PMID 31501420]; RPL18 (BioGRID) [PMID 31501420]; RPL21 (BioGRID) [PMID 31501420]; RPL23 (BioGRID) [PMID 31501420]; RPL23A (BioGRID) [PMID 31501420]; RPL24 (BioGRID) [PMID 31501420]; RPL27 (BioGRID) [PMID 31501420]; RPL27A (BioGRID) [PMID 31501420]; RPL31 (BioGRID) [PMID 31501420]; RPL36 (BioGRID) [PMID 31501420]; RPL38 (BioGRID) [PMID 31501420]; RPL4 (BioGRID) [PMID 31501420]; RPL6 (BioGRID) [PMID 31501420]; RPL7 (BioGRID) [PMID 31501420]; RPL7A (BioGRID) [PMID 31501420]; RPLP0 (BioGRID) [PMID 31501420]; RPLP0P6 (BioGRID) [PMID 31501420]; RPN1 (BioGRID) [PMID 31501420]; RPN2 (BioGRID) [PMID 31501420]; RPS10 (BioGRID) [PMID 31501420]; RPS13 (BioGRID) [PMID 31501420]; RPS14 (BioGRID) [PMID 31501420]; RPS15A (BioGRID) [PMID 31501420]; RPS16 (BioGRID) [PMID 31501420]; RPS17 (BioGRID) [PMID 31501420].
TFCP2 interacts with RPS18 (BioGRID) [PMID 31501420]; RPS19 (BioGRID) [PMID 31501420]; RPS2 (BioGRID) [PMID 31501420]; RPS23 (BioGRID) [PMID 31501420]; RPS24 (IntAct/BioGRID) [PMID 20195357, 31501420]; RPS25 (BioGRID) [PMID 31501420]; RPS26 (BioGRID) [PMID 31501420]; RPS28 (BioGRID) [PMID 31501420]; RPS3 (BioGRID) [PMID 31501420]; RPS3A (BioGRID) [PMID 31501420]; RPS4X (BioGRID) [PMID 31501420]; RPS5 (BioGRID) [PMID 31501420]; RPS7 (BioGRID) [PMID 31501420]; RPS8 (BioGRID) [PMID 31501420]; RPS9 (BioGRID) [PMID 31501420]; RPSA (BioGRID) [PMID 31501420]; RUVBL1 (BioGRID) [PMID 31501420]; RXRB (IntAct/BioGRID) [PMID 26871637]; SDCBP (IntAct/BioGRID) [PMID 25416956]; SERINC1 (IntAct) [PMID 20195357]; SHTN1 (IntAct/BioGRID) [PMID 25416956]; SIN3A (BioGRID) [PMID 11884454]; SLC1A5 (BioGRID) [PMID 31501420]; SLC25A31 (BioGRID) [PMID 31501420]; SLC25A4 (BioGRID) [PMID 31501420].
TFCP2 interacts with SLC25A5 (BioGRID) [PMID 31501420]; SLC25A6 (BioGRID) [PMID 31501420]; SMAD2 (IntAct) [PMID 20195357]; SPTAN1 (BioGRID) [PMID 31501420]; SPTBN1 (BioGRID) [PMID 31501420]; SPTBN2 (BioGRID) [PMID 31501420]; SRF (IntAct) [PMID 35016035]; STAU1 (BioGRID) [PMID 30948266, 36232890]; STIP1 (BioGRID) [PMID 31501420]; STK35 (IntAct/BioGRID) [PMID 28514442, 33961781]; STMN2 (IntAct/BioGRID) [PMID 25416956]; SUMO1 (IntAct/BioGRID) [PMID 25416956, 36706181]; SYNCRIP (BioGRID) [PMID 31501420]; SYT1 (IntAct) [PMID 20195357]; TAFA3 (IntAct/BioGRID) [PMID 28514442, 33961781]; TARS1 (BioGRID) [PMID 31501420]; TCEA2 (IntAct/BioGRID) [PMID 25416956]; TCEAL2 (IntAct) [PMID 20195357]; TCP1 (BioGRID) [PMID 31501420]; TDRD1 (IntAct/BioGRID) [PMID 25416956]; TEAD2 (IntAct/BioGRID) [PMID 25609649]; TFAP4 (BioGRID) [PMID 19505873]; TFCP2L1 (IntAct/BioGRID) [PMID 28514442, 33961781]; TKT (BioGRID) [PMID 31501420]; TLK1 (IntAct/BioGRID) [PMID 32296183].
TFCP2 interacts with TMEM109 (BioGRID) [PMID 31501420]; TMOD3 (BioGRID) [PMID 31501420]; TNIP1 (BioGRID) [PMID 36898370]; TOP3B (BioGRID) [PMID 34709727]; TP53 (BioGRID) [PMID 31501420]; TPI1 (BioGRID) [PMID 31501420]; TPM1 (BioGRID) [PMID 31501420]; TPM2 (BioGRID) [PMID 31501420]; TRAP1 (BioGRID) [PMID 31501420]; TRAPPC12 (BioGRID) [PMID 25416956]; TRIM67 (BioGRID) [PMID 36215168]; TSPAN12 (IntAct/BioGRID) [PMID 25416956]; TUBA1A (BioGRID) [PMID 31501420]; TUBA1B (BioGRID) [PMID 31501420]; TUBA1C (BioGRID) [PMID 31501420]; TUBA3C (BioGRID) [PMID 31501420]; TUBA3E (BioGRID) [PMID 31501420]; TUBA4A (BioGRID) [PMID 31501420]; TUBA4B (BioGRID) [PMID 31501420]; TUBA8 (BioGRID) [PMID 31501420]; TUBAL3 (BioGRID) [PMID 31501420]; TUBB (BioGRID) [PMID 31501420]; TUBB1 (BioGRID) [PMID 31501420]; TUBB2A (BioGRID) [PMID 31501420]; TUBB3 (BioGRID) [PMID 31501420].
TFCP2 interacts with TUBB4A (BioGRID) [PMID 31501420]; TUBB4B (BioGRID) [PMID 31501420]; TUBB6 (BioGRID) [PMID 31501420]; TUBB8 (BioGRID) [PMID 31501420]; TUFM (BioGRID) [PMID 31501420]; TXN (BioGRID) [PMID 31501420]; UBA1 (BioGRID) [PMID 31501420]; UBE2I (IntAct/BioGRID) [PMID 27107012, 36706181]; UBP1 (IntAct/BioGRID) [PMID 20211142, 28514442, 33961781]; VASP (BioGRID) [PMID 34079125]; VCP (BioGRID) [PMID 31501420]; VIM (BioGRID) [PMID 31501420]; WDR6 (BioGRID) [PMID 31501420]; WIF1 (BioGRID) [PMID 33961781]; WNT4 (BioGRID) [PMID 26186194]; XPO1 (BioGRID) [PMID 26673895]; XRCC5 (IntAct) [PMID 20195357]; XRCC6 (BioGRID) [PMID 31501420]; YAP1 (BioGRID) [PMID 29091762, 31501420]; YBX1 (BioGRID) [PMID 31501420]; YES1 (BioGRID) [PMID 31501420]; YJU2 (IntAct/BioGRID) [PMID 25416956, 32296183]; YWHAB (BioGRID) [PMID 31501420]; YWHAQ (BioGRID) [PMID 31501420]; YWHAZ (IntAct) [PMID 20195357].
TFCP2 interacts with YY1 (BioGRID) [PMID 10888618]; ZBTB18 (IntAct) [PMID 35800763]; ZCCHC10 (IntAct/BioGRID) [PMID 25416956, 31515488]; ZCCHC12 (IntAct/BioGRID) [PMID 25416956, 25910212].